Organism: Homo sapiens
Source: miEAA, NPInter precursor

microRNAs (3):
- hsa-mir-107
- hsa-mir-6838
- hsa-mir-150

microRNA set: TMEM25
